increased superovulation rate
Mus musculus, Mouse Genome Informatics, Mammalian Phenotype annotations of single-gene genotypes

increased ability of a female to be induced to ovulate resulting in greater than the expected number of ova after treatment with specific gonadotrophic hormones

Identifier: MP:0031421
Synonyms: increased superovulation frequency
Parent terms: is a abnormal superovulation; is a increased ovulation rate

Genes whose perturbation gives this phenotype (5):
- Abhd2 (abhydrolase domain containing 2): Abhd2<em1Lshko>/Abhd2<em1Lshko> PMID:34568325; Abhd2<em1Lshko>/Abhd2<+> PMID:34568325
- Aqp8 (aquaporin 8): Aqp8<tm1Ask>/Aqp8<tm1Ask> PMID:21117174
- Eef2k (eukaryotic elongation factor-2 kinase): Eef2k<tm1Agry>/Eef2k<tm1Agry> PMID:24582807
- Gpr149 (G protein-coupled receptor 149): Gpr149<tm1.1Zuk>/Gpr149<tm1.1Zuk> PMID:19887567; Gpr149<tm1.1Zuk>/Gpr149<+> PMID:19887567
- Inha (inhibin alpha): Inha<em1Crah>/Inha<em1Crah> PMID:35255139
